Organism: Homo sapiens
Source: GeneSigDB
Tissue: Lung
Study organism: Human
Platform: affy_U133A
Source paper: PMID 17145885, Table1b1

Genes (18):
CCN1, CCND1, CX3CL1, DUSP4, DUSP5, DUSP6, EPHA2, F3, FOSL1, G0S2, HMGA2, IER3, IL11, JUN, MAFF, PHLDA2, TGFA, VEGFA

Signature: Lung_Kobayashi06_18genes
Table 1b. Genes up-regulated by CL-387 785 at 6 hours NOTE: List of the top up-regulated and down-regulated genes based on an analysis comparing CL-387 785 versus pooled  DMSO/gefitinib–treated samples at 6 hours of treatment. Ranking was based on t score. Fold-change was determined by the fold difference between the means of grouped specimens  and the genes demonstrating a >2-fold difference are shown.
